GO term: activin receptor activity
Species: Rattus norvegicus
Database: Gene Ontology annotations
Description: Combining with activin and transmitting the signal from one side of the membrane to the other to initiate a change in cell activity. Activin is one of two gonadal glycoproteins related to transforming growth factor beta.
Identifier: GO:0017002
Synonyms: activin-activated receptor activity
Parent terms: is a transmembrane receptor protein serine/threonine kinase activity
Child terms with annotated genes: activin receptor activity, type I (7); activin receptor activity, type II (3)
Aspect: molecular function
Evidence codes: IBA biological aspect of ancestor; IDA direct assay; IMP mutant phenotype; ISO sequence orthology; ISS sequence or structural similarity

Genes annotated directly (4):
- Acvr2a (activin A receptor type 2A): contributes to, ISO | enables, ISS; IBA; ISO
- Acvr1b (activin A receptor type 1B): contributes to, ISO | enables, ISO
- Acvr1c (activin A receptor type 1C): enables, IDA PMID:12065756; IMP (part of apoptotic signaling pathway) PMID:15107418; ISO
- Acvr2b (activin A receptor type 2B): enables, IBA

Further genes annotated to more specific terms (5):
Acvrl1, Acvr1, Tgfbr1, Tgfbr2, Bmpr2
